# Stromal cell, Embryoid body

Organism: Homo sapiens
Source: CellMarker 2.0
Tissue: Embryoid body
Condition: normal

Marker genes (3):
- KLF6 (KLF transcription factor 6): single-cell sequencing (PMID 29622030)
- COL5A1 (collagen type V alpha 1 chain): single-cell sequencing (PMID 29622030)
- LUM (lumican): single-cell sequencing (PMID 29622030)

Cell Ontology: CL:0000499
Papers: Mapping human pluripotent stem cell differentiation pathways using high throughput single-cell RNA-sequencing. Genome biology 2018 (PMID 29622030)
